Gene list: MAM33
Organism: Saccharomyces cerevisiae
Source: YeastEnrichr library PPI Hubs BioGRID 2018
Set type: interaction partners of the named gene

Genes (105):
FRK1, YPR015C, MMF1, RSM27, VHS1, SSB1, NAB2, ORC1, MRP4, GLC7, RSM18, THO1, SBP1, RSM23, SVL3, PSH1, NAM9, RFS1, GCN5, MRP1, MYO2, RSM24, CST6, MRP21, MIC60,
MID2, BUD31, BNI1, COR1, CYB2, GIS2, KIN3, SNP1, LAM6, HAP2, CCR4, INO4, RSM10, MMM1, NNR2, MRPS28, YPL150W, MRP20, TUB1, NOP7, SLM1, HNM1, CMR1, SSB2, YRA1,
CRN1, MRPS18, PTC5, PBS2, PUF3, RSM25, ENT5, SSM4, MRPS9, HHF2, PRO3, HHF1, MAM33, PTK2, SSC1, RPS26B, RSM7, BCK1, RCK1, MRP51, PKP2, RIB4, FMP41, PST2, MRP10,
SLD2, RSM26, BUD20, CSE4, RIO1, MDM34, RAD26, DHH1, MRPL35, DUO1, ASF1, NCL1, PIG2, RSM28, MRPS35, RSM22, PUF2, KSS1, HHT1, LYS12, MRT4, ENT3, PTC7, HHT2, FYV4,
MRPL28, RAD50, MIH1, PSA1, PET123
